RARB (retinoic acid receptor beta)
Homo sapiens, RegNetwork

Targets (151):
AADACP1, ACP1, ADGRG3, ADH5, ADM, AFF1-AS1, AGT, ALPP, AMBP, AMH, ANXA9, ARFRP1, ASB2, BABAM2-AS1, BCCIP, BCL2, C6orf136, CCND1, CDH13, CDKN1B, CDS2, CETP, CFB, CPT1A, CRABP2,
CREBBP, CSF3R, CX3CL1, CYP26A1, DBI, DLG4, EP300, EPS8L2, ERRFI1, ETFDH, FBP2, FBXL6, FGFR1, FUT2BP, GABRB2, GPR108, GSTO1, GSTP1, HAMP, HDAC1, HGFAC, HOXA-AS3, HOXA4, HTATSF1P2, IBSP,
ICAM1, IL1RN, IL2, INS, IRF9, ITGAV, JUN, KCNH6, KHSRP, KLF5, KMT5A, KRT1, KRT19, LBX2-AS1, LETM1, LINC00313, LINC01101, LINC01191, LSP1P5, MAOB, MAP6, MAPK1, MBL2, MIF, MYC,
NAALAD2, NCOA1, NCOA3, NCOR1, NCOR2, NEDD9, NEURL2, NKX2-1, NOL3, OBSL1, OSGIN1, OTP, OTUD7B, PANK2, PCK1, PHF8, PLAAT4, PLAT, PLEKHG2, PLOD2, PNRC1, POLDIP3, POU1F1, PRRG1, PTGS2,
PTHLH, RAB11B-AS1, RAET1E-AS1, RARA, RARB, RBKS, REC8, RNF207, RPE65, RXRA, RXRB, RXRG, S100A8, S100A9, SARM1, SCAP, SDSL, SERPINE1, SERPINF1, SFTPB, SFXN3, SIRT5, SKIL, SLC20A1, SLC5A5,
SMAD2, SMARCA1, SMARCA2, SOAT2, SPATA25, SPCS1, SSBP4, SUN2, TERT, TET2, TF, TG, TGM1, THBD, THPO, TIMMDC1, TINAGL1, TLR8-AS1, TMBIM6, TMEM37, TP53INP2, TPO, TRMT61A, USP31, USP42,
VASN
